# sebaceous gland development

Organism: Canis lupus familiaris
Source: Gene Ontology annotations
Aspect: biological process
Evidence codes: IEA electronic annotation

The process whose specific outcome is the progression of the sebaceous gland over time, from its formation to the mature structure.

Genes annotated directly (2):
- WNT10A (Wnt family member 10A): involved in, IEA
- ACER1 (alkaline ceramidase 1): involved in, IEA

Further genes annotated to more specific terms (1):
GATA6

Identifier: GO:0048733
Parent terms: is a gland development; part of skin development
Child terms with annotated genes: sebaceous gland cell differentiation (1)
